# TG(18:3(9Z,12Z,15Z)/18:3(9Z,12Z,15Z)/22:5(7Z,10Z,13Z,16Z,19Z))[iso3]

Organism: Homo sapiens
Source: Harmonizome dataset HMDB Metabolites of Enzymes
Set type: metabolite
Association: protein-metabolite associations by manual literature curation
Measurement: association by literature curation

Genes (26):
- APOC2 (apolipoprotein C2)
- CEL (carboxyl ester lipase)
- CES1 (carboxylesterase 1)
- DGAT1 (diacylglycerol O-acyltransferase 1)
- DGAT2 (diacylglycerol O-acyltransferase 2)
- GPAT3 (glycerol-3-phosphate acyltransferase 3)
- LIPC (lipase C, hepatic type)
- LIPE (lipase E, hormone sensitive type)
- LIPF (lipase F, gastric type)
- LIPG (lipase G, endothelial type)
- LPL (lipoprotein lipase)
- MGLL (monoglyceride lipase)
- MOGAT1 (monoacylglycerol O-acyltransferase 1)
- MOGAT2 (monoacylglycerol O-acyltransferase 2)
- MOGAT3 (monoacylglycerol O-acyltransferase 3)
- MTTP (microsomal triglyceride transfer protein)
- P4HB (prolyl 4-hydroxylase subunit beta)
- PLB1 (phospholipase B1)
- PLIN4 (perilipin 4)
- PNLIP (pancreatic lipase)
- PNLIPRP1 (pancreatic lipase related protein 1)
- PNLIPRP2 (pancreatic lipase related protein 2 (gene/pseudogene))
- PNLIPRP3 (pancreatic lipase related protein 3)
- PNPLA2 (patatin like domain 2, triacylglycerol lipase)
- PNPLA3 (patatin like domain 3, 1-acylglycerol-3-phosphate O-acyltransferase)
- PNPLA4 (patatin like domain 4, phospholipase and triacylglycerol lipase)

Link: http://www.hmdb.ca/metabolites/HMDB10511
